protein complex involved in cell adhesion
Drosophila melanogaster, Gene Ontology annotations

Any protein complex that is capable of carrying out some part of the process of cell adhesion to the cell matrix or to another cell.

Identifier: GO:0098636
Parent terms: is a protein-containing complex
Child terms with annotated genes: integrin complex (7)
Aspect: cellular component
Evidence codes: IPI physical interaction

Genes annotated directly (4):
- hbs (hibris): part of, IPI PMID:23827685
- kirre (kin of irre): part of, IPI PMID:23827685; IPI PMID:24485456
- rst (roughest): part of, IPI PMID:23827685; IPI PMID:24485456
- sns (sticks and stones): part of, IPI PMID:23827685

Further genes annotated to more specific terms (7):
if, ItgaPS4, ItgaPS5, Itgbn, mew, mys, scb
